regulation of endoplasmic reticulum stress-induced intrinsic apoptotic signaling pathway
Canis lupus familiaris, Gene Ontology annotations

Any process that modulates the frequency, rate or extent of an endoplasmic reticulum stress-induced intrinsic apoptotic signaling pathway.

Identifier: GO:1902235
Synonyms: regulation of apoptosis in response to ER stress; regulation of apoptosis triggered by ER stress; regulation of endoplasmic reticulum stress-induced apoptosis; regulation of ER stress-induced apoptosis; regulation of intrinsic apoptotic signaling pathway in response to endoplasmic reticulum stress; regulation of intrinsic apoptotic signaling pathway induced by endoplasmic reticulum stress
Parent terms: is a regulation of response to endoplasmic reticulum stress; is a regulation of intrinsic apoptotic signaling pathway
Regulates: regulates intrinsic apoptotic signaling pathway in response to endoplasmic reticulum stress
Child terms with annotated genes: negative regulation of endoplasmic reticulum stress-induced intrinsic apoptotic signaling pathway (10); positive regulation of endoplasmic reticulum stress-induced intrinsic apoptotic signaling pathway (4); regulation of endoplasmic reticulum stress-induced neuron intrinsic apoptotic signaling pathway (2)
Aspect: biological process
Evidence codes: IBA biological aspect of ancestor; IEA electronic annotation

Genes annotated directly (3):
- EIF2AK3 (eukaryotic translation initiation factor 2 alpha kinase 3): involved in, IEA
- ERP29 (endoplasmic reticulum protein 29): involved in, IBA; IEA
- HERPUD1 (homocysteine inducible ER protein with ubiquitin like domain 1): involved in, IEA

Further genes annotated to more specific terms (13):
- CREB3 (cAMP responsive element binding protein 3)
- DDIT3 (DNA damage inducible transcript 3)
- HYOU1 (hypoxia up-regulated 1)
- IKBKG (inhibitor of nuclear factor kappa B kinase regulatory subunit gamma)
- LRRK2 (leucine rich repeat kinase 2)
- NCK1 (NCK adaptor protein 1)
- NCK2 (NCK adaptor protein 2)
- PRKN (parkin RBR E3 ubiquitin protein ligase)
- PTPN1 (protein tyrosine phosphatase non-receptor type 1)
- RNF183 (ring finger protein 183)
- SELENOS (selenoprotein S)
- SYVN1 (synoviolin 1)
- XBP1 (X-box binding protein 1)
